Organism: Homo sapiens
Source: Enrichr library lncHUB lncRNA Co-Expression
Set type: genes whose expression correlates most with the named gene across public RNA-seq samples
Resource: https://amp.pharm.mssm.edu/lnchub/

Genes (100):
- RAB9B (RAB9B, member RAS oncogene family)
- SETMAR (SET and mariner transposase domain methyltransferase)
- TGFB1I1 (transforming growth factor beta 1 induced transcript 1)
- PDZRN3 (PDZ domain containing ring finger 3)
- C8orf88 (chromosome 8 open reading frame 88)
- MFAP5 (microfibril associated protein 5)
- MAP3K20 (mitogen-activated protein kinase kinase kinase 20)
- PDLIM7 (PDZ and LIM domain 7)
- TIPE3 (TNF alpha induced protein 8 like 3)
- CFL2 (cofilin 2)
- CHRM2 (cholinergic receptor muscarinic 2)
- TES (testin LIM domain protein)
- OSR2 (odd-skipped related transciption factor 2)
- FLNA (filamin A)
- TPM2 (tropomyosin 2)
- IRAG1 (inositol 1,4,5-triphosphate receptor associated 1)
- ASB2 (ankyrin repeat and SOCS box containing 2)
- MYL9 (myosin light chain 9)
- PTGES3L (prostaglandin E synthase 3 like)
- CBLN1 (cerebellin 1 precursor)
- IL17B (interleukin 17B)
- CNN1 (calponin 1)
- FILIP1L (filamin A interacting protein 1 like)
- CACNA1C (calcium voltage-gated channel subunit alpha1 C)
- RSPO3 (R-spondin 3)
- LMOD1 (leiomodin 1)
- PPP1R12A (protein phosphatase 1 regulatory subunit 12A)
- POPDC2 (popeye domain cAMP effector 2)
- KCNMA1 (potassium calcium-activated channel subfamily M alpha 1)
- RASL12 (RAS like family 12)
- FBXL22 (F-box and leucine rich repeat protein 22)
- CALD1 (caldesmon 1)
- MRGPRF (MAS related GPR family member F)
- LIMS2 (LIM zinc finger domain containing 2)
- DACT3 (dishevelled binding antagonist of beta catenin 3)
- TAGLN (transgelin)
- SPEG (striated muscle enriched protein kinase)
- ITGB1BP2 (integrin subunit beta 1 binding protein 2)
- ASB5 (ankyrin repeat and SOCS box containing 5)
- TAF10 (TATA-box binding protein associated factor 10)
- PGM5 (phosphoglucomutase 5)
- TCEAL1 (transcription elongation factor A like 1)
- ACTA2 (actin alpha 2, smooth muscle)
- BNC2 (basonuclin zinc finger protein 2)
- BAG2 (BAG cochaperone 2)
- TSHB (thyroid stimulating hormone subunit beta)
- EMILIN1 (elastin microfibril interfacer 1)
- KANK2 (KN motif and ankyrin repeat domains 2)
- FBXL7 (F-box and leucine rich repeat protein 7)
- CHRDL2 (chordin like 2)
- FBXO32 (F-box protein 32)
- SLMAP (sarcolemma associated protein)
- ANGPTL1 (angiopoietin like 1)
- RAB23 (RAB23, member RAS oncogene family)
- MYLK (myosin light chain kinase)
- TPM1 (tropomyosin 1)
- KCNMB1 (potassium calcium-activated channel subfamily M regulatory beta subunit 1)
- NDE1 (nudE neurodevelopment protein 1)
- MYH11 (myosin heavy chain 11)
- SMTN (smoothelin)
- ACTG2 (actin gamma 2, smooth muscle)
- SHISAL1 (shisa like 1)
- ILK (integrin linked kinase)
- ITGA8 (integrin subunit alpha 8)
- GJC1 (gap junction protein gamma 1)
- SELENOM (selenoprotein M)
- TMEM200B (transmembrane protein 200B)
- JPH2 (junctophilin 2)
- SERTM2 (serine rich and transmembrane domain containing 2)
- DENND2B (DENN domain containing 2B)
- HMCN2 (hemicentin 2)
- HOXA11 (homeobox A11)
- ADAM33 (ADAM metallopeptidase domain 33)
- DCX (doublecortin)
- SYNPO2 (synaptopodin 2)
- TCF23 (transcription factor 23)
- PLN (phospholamban)
- TSPAN2 (tetraspanin 2)
- CSRP1 (cysteine and glycine rich protein 1)
- LSM11 (LSM11, U7 small nuclear RNA associated)
- CHRDL1 (chordin like 1)
- PPP1R12B (protein phosphatase 1 regulatory subunit 12B)
- SLC24A3 (solute carrier family 24 member 3)
- NEURL1B (neuralized E3 ubiquitin protein ligase 1B)
- SGCA (sarcoglycan alpha)
- SPOP (speckle type BTB/POZ protein)
- ADAMTS19 (ADAM metallopeptidase with thrombospondin type 1 motif 19)
- KCNAB3 (potassium voltage-gated channel subfamily A regulatory beta subunit 3)
- SVIL (supervillin)
- PALLD (palladin, cytoskeletal associated protein)
- KLHL13 (kelch like family member 13)
- NEXN (nexilin F-actin binding protein)
- CDC42EP3 (CDC42 effector protein 3)
- MYOCD (myocardin)
- FERMT2 (FERM domain containing kindlin 2)
- SEL1L2 (SEL1L2 adaptor subunit of SYVN1 ubiquitin ligase)
- FILIP1 (filamin A interacting protein 1)
- PCSK7 (proprotein convertase subtilisin/kexin type 7)
- MSRB3 (methionine sulfoxide reductase B3)
- ISOC1 (isochorismatase domain containing 1)

Gene set: FRMD6-AS2
